# benzodiazepine receptor activity

Organism: Rattus norvegicus
Source: Gene Ontology annotations
Aspect: molecular function
Evidence codes: IDA direct assay; IMP mutant phenotype; ISO sequence orthology; NAS non-traceable author statement

Combining with benzodiazepines, a class of drugs with hypnotic, anxiolytic, anticonvulsive, amnestic and myorelaxant properties, to initiate a change in cell activity.

Genes annotated directly (3):
- Gabra2 (gamma-aminobutyric acid type A receptor subunit alpha 2): enables, ISO
- Tspo (translocator protein): enables, IDA PMID:2555358
- Gabra6 (gamma-aminobutyric acid type A receptor subunit alpha6): contributes to, IMP PMID:16554486

Complexes and other annotated entities (3):
- GABA-A receptor, alpha-4/beta-3/delta: enables, NAS PMID:34417930
- GABA-A receptor, alpha4-beta2-delta: enables, NAS PMID:34417930
- GABA-A receptor, alpha6-beta3-gamma2: enables, NAS PMID:34417930

Identifier: GO:0008503
Parent terms: is a neurotransmitter receptor activity
